# PMC9643473-Table1.xls-MAF 0 005-HGVS Gene MAF

Organism: Homo sapiens
Source: Enrichr library Rummagene transcription factors
Set type: gene sets mined from supplementary tables of open-access papers
Resource: https://rummagene.com/

Genes (1966):
ENTPD4, CPLANE1, GPR33, TMEM209, ASB7, PHLDB1, TNRC6B, APC, CDC14A, RAB27B, B4GALT6, SLC7A9, CHRAC1, DYNC2I1, EPYC, CHD4, SERPINA1, FRAS1, TRAK1, SEC14L3, IRF6, ATP5F1A, LYG2, TAL2, ITGB2,
DYRK1A, ALB, SRGAP1, AKR1D1, NSUN6, CPNE1, MAP1B, GLG1, RDH13, POLR2A, OR13J1, FNDC3B, BCL6, DCUN1D3, ECE1, ZNF483, DDR2, GGT7, GLDC, APOA2, ARTN, TBC1D14, HSPB7, RAD51C, TMEM190,
SYT7, GABRA4, PTS, ADAP2, KDM5B, LCLAT1, IFNA21, IGF2R, ABCB6, GPC1, RNF216, LILRB2, ELMO1, COQ4, MTCL1, TBX19, ZBED3, KIR3DL1, ASAP1, COX4I2, LFNG, TCTN1, AMN1, SLC25A21, SAMD3,
XAF1, SSC5D, CPEB2, KATNAL1, MAF1, ACSF3, NT5C2, SLC9A6, VPS37D, HOXD13, SNTG2, ATN1, KRTAP9-3, SLC8A3, KIR3DP1, WDR33, SP140, SLC13A3, ZNF236, ESR1, RCN2, AUTS2, ZNRF3, HECTD4, DGAT1,
TUBGCP2, COPS9, CPT1A, PIP5K1C, ADD3, ATXN2, FAM149B1, FSIP2, IGSF9, CALM2, TENM4, TBC1D1, RGS6, THAP7, DHX8, TCHH, PLXNA2, SLC44A1, CSPP1, FAM163B, AGGF1, CTNND2, NDST2, SLC6A19, SMPD1,
GOSR1, MTBP, CRYBA2, PROB1, GRM1, DOCK8, BOD1L1, AIFM3, ZFYVE26, KRT33A, RMDN1, AMPD3, FNDC3A, MYH11, FRZB, H3C15, DOT1L, LHX3, LZTR1, PLCXD2, SUCLA2, SASS6, PRRX1, ZNF248, ABHD16B,
PADI4, PRR14L, LAMP2, GLCCI1, PPP4R3A, TCEANC, MAPRE2, PTGIR, IQCB1, PHRF1, SRCAP, CCKAR, IQCH, TMEM243, ARHGAP33, TRMT5, BRCA1, IL17RD, OR5T2, FYCO1, GGT5, RNF149, IRX2, RASAL3, ARRDC5,
SH3BP5L, SERPINE1, SLC38A12, RERE, PIGG, SCML2, RTN4R, PLXNB3, ABHD6, KIAA2012, DDR1, REV1, IL16, MAN1B1, PRH2, IARS2, AGRN, SEMA6A, TFDP1, IFI44, TSC22D2, RAPH1, SYNE1, TP53BP2, TTC7A,
RHO, VWA3A, SH3RF3, RXFP2, B3GALNT2, ZFAT, SOX5, CIB4, TYMP, POLR1B, THOP1, EMP2, CNGB3, AURKAIP1, PRRC2A, DNAH10, LPIN3, TPP2, SAC3D1, TGM4, SMARCE1, UBFD1, BCAR1, PABIR2, PHETA1,
KCNG1, PTPRT, CHMP5, RP1, PHKG1, IFT172, B4GALT4, ESPN, ZNF486, AK9, CHTF18, EXOC3L1, TRIM37, OR2AT4, ASS1, STX2, HSPA9, FBN1, SYNE2, SLC19A1, KATNIP, ACAN, EMILIN3, LENG8, HYAL1,
GRIP2, PROX1, HNMT, ATPAF2, NARF, PRSS38, HES7, SOBP, FOXP1, CARD11, FBXO7, CSNK1D, PDE4D, LRTM3, USP6, FMNL1, WDR64, MVB12B, IL20RA, LTA, MEIS3, SLC22A17, IFNG, BBS12, ZNF787,
SERPINA12, FCER1A, ATF7IP, ACVRL1, TRAPPC12, NACA, FGL1, UTRN, KIR3DS1, ZC3H11B, PHF21A, CD4, LIPG, DNAJC10, H3C13, GPC3, GKAP1, IPO5, MNX1, CD48, LTBP4, TCERG1, RBBP8, CUBN, PAPLN,
PLB1, PTGES3, PPT1, SGSH, MTUS1, RIMS2, RIMS1, DNM2, ARHGDIA, ATP8A2, AHI1, ZIC1, NDRG1, USP49, PLA2G7, ETV3L, SLC4A1, FOXC2, KRTAP9-7, RASAL2, IMPDH1, IFT38, TRAPPC9, CYBA, GOLIM4,
PPP2R3A, STAT3, CSPG4, LIG3, TBC1D2B, FER1L5, KLF12, SEC22C, CCM2, KCTD15, HIF3A, OR52E6, TPO, AP1S3, KCNN3, LDHB, PCARE, CCDC3, CTSA, CIC, ADGRV1, WAPL, WWC2, RBKS, LUC7L3,
KERA, CFAP46, FAM222B, SOWAHA, ULBP2, SLC5A8, LCT, SVIL, MIEF2, RAD21L1, FANCG, ANO7, NFKBIB, LHFPL4, KCNQ4, ISYNA1, CHRNG, PNKP, ETNK1, DNAH3, GBF1, ANKK1, CLCN7, KDM1B, VCAN,
ATCAY, EPAS1, KRT9, GLI2, LIFR, EVC2, IL12B, CSE1L, STARD9, BDH2, KARS1, S100B, MAP3K6, FLNC, KIF3C, TPBG, STIM1, TRAM2, CHD7, MAP3K4, VPS26B, DIAPH1, KRT71, ZBP1, SLC16A2,
GOLGA2, CRACD, COL1A2, ENOX1, IL19, IFNA17, MTR, TSKU, ACR, SEC14L4, HEATR9, ROS1, ASH1L, CD244, SHOC2, DBNDD1, NDUFB10, LCE1C, SLC25A5, MAP3K19, SUN1, CCDC88B, ISL2, RBM28, ARHGAP15,
TXNL4A, DIDO1, ROCK2, MGAM, AGK, KHK, OR1E3, ZC3H11A, LYPLA1, DUOX2, CCT8, ST6GALNAC5, RO60, ZNF512B, PXMP4, GGA1, FOXP2, ZNF735, MESD, TICAM1, USP37, ASCC2, INSR, TRIM9, RETREG1,
CPS1, ANKS6, CEP152, KMT2D, SIAE, TBCE, MLLT6, IFITM5, FMR1NB, CLCNKA, RTTN, DOCK7, ELN, LRP1, RAP1GAP2, PPM1F, TNK2, PRKN, ARMC2, ASPSCR1, ENG, PRSS37, AAK1, CHSY3, TEX10,
KBTBD11, VWA8, PACSIN1, HNF4A, ASXL1, FBXL3, AHCTF1, APTX, PEX26, EXOG, CEP120, AEBP2, NPR2, KRT2, MNAT1, ENPP1, RIPOR2, APH1B, SUPT6H, NPC1L1, COL6A3, USH2A, CACNA1G, ANKRD11, CMBL,
LAMA2, SPTBN2, SLC12A3, MAF, TNFRSF10A, CYB5D2, TSHZ2, GRAMD1C, PJVK, PDE1A, CUL3, APC2, ACTN1, FOXRED1, KLF8, PFKFB2, ARSB, PCDH11X, HDC, ABCC10, TRPM7, GUSB, WSB1, CDC20, ACYP1,
POFUT2, DLX1, FYRD1, TUBGCP4, SLC39A10, KIR2DS2, EPHA6, LIPH, TENT4B, NEDD4L, AP1S2, CEP44, CLEC2L, NRP2, FBXO38, MROH8, PI16, LRP2, PNLIP, HMCN2, DENND2B, CNTN6, SACS, GLCE, CDK5RAP1,
IL2RA, CCDC88A, ANKRD24, TBX21, SLC2A7, IMPG2, MAFA, PKD1, PDSS2, LRP3, PAX4, LIMK1, GOLGA4, TNFRSF9, POLR3H, HERC2, AGL, IFT20, MTUS2, MACROD1, ERI2, LILRB5, KIF6, CACNA1A, ST14,
TSC1, ULBP1, TECTA, CDKL2, NBAS, RFXANK, EPPK1, CHRM3, FBN2, SLC35C1, MYO18B, LIMCH1, GTPBP10, IFT54, CGREF1, PRB2, DNAH11, KHDC3L, SPEN, SETD5, STAB1, PAG1, TNIK, ANO10, PDLIM5,
ACAP2, SIMC1, DKK3, STPG1, MYPN, OPN1MW2, CSNK2A1, ZWILCH, SYNRG, FRS3, CHST15, TRHDE, PLEKHD1, ENO3, ATP8B3, DCLRE1C, SYNGAP1, PTPRN2, MUC19, GTPBP1, MATN4, CACNA1H, CTSC, NOS1, HLX,
LYST, ZNF395, NCKAP5L, PDXDC1, ZDHHC11B, TOR1AIP2, PLEKHG5, NUP155, JPH3, PRR36, PEBP4, PREPL, FXYD3, TTC16, KDM6A, FAT3, TIMM50, AMMECR1, ARHGEF7, GLUD2, VIL1, LGI3, ITGA7, ZNF397, MSRA,
MRPL38, DMKN, ABCA2, KIR2DP1, ACSL1, MAP7, VEPH1, LAMB1, UNC5A, ARL4C, SLC9A2, FLT1, FBXL20, LRRC45, PRB3, SLC6A4, CAPN5, NRXN1, MBD3, SRP54, KIR2DL2, HMGXB3, PLK3, PIEZO2, MED25,
CASP7, RDH16, TMTC2, ASL, ACOX3, KIR2DL1, MYO15A, MED13L, ZKSCAN5, STXBP2, MICAL2, GPX1, KRTAP11-1, DPYSL2, HAL, FASN, MECP2, SLC25A4, IFNA1, SLC9C1, PHTF1, LAMA1, GRID2IP, ANK1, NOXA1,
WFDC5, SAXO6, SGK2, PALD1, POM121, ZNFX1, SHROOM4, SLCO2A1, GGNBP2, NDOR1, CALCR, KIR2DL5A, MIA3, RRP15, CDK11A, RYR1, MYO7B, GIT1, SUN2, UBE2E2, OSBPL9, SH3TC2, SSRP1, KRT6C, PROM1,
WASHC2A, C5AR2, CAPN9, LRRK2, TMEM260, LIPA, SEC31A, GDF6, GRIN2B, ZAN, CACNB2, POLL, FREM1, EPHA10, SUGP2, UTP6, NUP93, PRKCI, GATAD2B, RELN, TNFRSF10D, TCP1, FIGNL2, NDUFS1, TG,
TM6SF2, RAB40C, ZNF679, CBLN4, VEGFA, DYNC1H1, SCAF4, CHST8, APOL2, GNAO1, LRRC8A, NOTCH4, TPGS2, FLNB, IQGAP1, COL17A1, COL6A1, COL8A1, TMEM132C, PPM1L, CCDC93, GFOD1, TENM3, KRTAP9-6, AP5B1,
PMEPA1, SNX10, AIM2, CD40, MCC, NOL4, RUFY3, DYRK1B, FEM1B, TMEM88, GLUL, MED13, ATP5PO, SEMA3E, PM20D1, TINF2, GPR150, HADHB, CYTIP, FGFR1, PRPF3, DOCK11, SSR4, DDX47, BCAS1,
EGFLAM, KRT6B, TLX3, BCR, ARRDC4, MATK, OTUD1, SETD1A, PTCH2, PCNX2, DRC2, RRBP1, NPC1, MYO3A, CDH26, OR8K5, RAB30, TIMM17A, STRBP, CCDC7, COL4A1, MKRN1, ENTPD7, BEND4, ADAM30,
FAM217A, EPM2AIP1, MTHFSD, NCAPG, LRRC42, SPRY1, MORN1, CLCNKB, COL9A1, RASL12, TGFB2, CEP63, DCAF8L2, KIF14, OR6P1, SF1, NF1, EGFL7, IFNA5, PPP6R1, EYA2, OR4X2, ADARB1, WDR73, NEFH,
TENT5A, AP5Z1, CAMTA1, DLGAP2, ZNF266, BLTP1, LTK, CRYBG3, LMO2, TNFRSF18, MX1, AR, LRRC8E, ZNF852, APOB, TGFBR1, EZH2, PC, COL6A2, DCAF13, AHDC1, TSEN34, ZNF585A, TMPRSS12, RNASEL,
ITGA6, ZNF506, ZFP64, MROH5, CCDC92, SYNPO2L, HAS3, NPR3, MRPL47, TRIM62, TNFSF10, MRGPRX2, COPB2, PARVA, GPR179, CDK6, MTOR, TTLL7, SQLE, KAZN, EIF3A, GARIN5B, UMODL1, KIR3DL2, GPCPD1,
TFIP11, DLC1, BDKRB1, ART1, AUNIP, CEP68, URB2, LONP1, PCCA, MEIS3P1, PIK3CD, RELB, SORBS1, POC1B, TPCN1, MLYCD, KIF20A, CNTN2, PPARG, NUP188, NTRK1, NPTN, STAR, RECQL, DST,
CMYA5, PPP1R12A, PDP1, ADCY3, TAS2R40, MKRN2, PEX6, MYH7B, ARNT2, FAM131C, CUL4B, CYP2D7, ASIC4, PAPPA2, MRGPRX3, TBX3, TNFRSF10B, ZNF275, USP32, ANKRD42, CRELD2, ELOVL5, IFNA14, SETBP1, ABCA7,
DIAPH2, OR4B1, CCDC80, IPO9, TMEM62, B4GALT5, BDP1, ZNF267, PRIMPOL, SNCB, PRMT1, ZDHHC11, FN1, ERICH1, LSS, CHIT1, ATP9A, ATP10A, SUMO1, SLC52A3, MUC16, KIR2DS3, NPHP4, HRC, PDE6A,
ITPKB, MAP10, TAF8, VANGL2, CTPS1, ATXN1, LHPP, ZBTB2, TIMM22, GIGYF1, CCDC91, LHX9, H3C14, TPM4, CASQ1, INPP5K, HFM1, FAM186A, PCDH11Y, RPGRIP1, PLCB1, VGLL1, SRSF10, PPID, PTPN14,
SBF1, PDSS1, PDS5A, MKRN4P, KIAA0586, INHBC, APPL1, GRIP1, GLI3, NUP98, DCAF8L1, ENO4, CACNA1B, CACNA1I, PNPLA7, TAF4, INF2, CCDC159, RPS23, ZSWIM5, URI1, EARS2, CDH17, NMUR1, IFNA8,
PLCB4, CSF3R, WWC1, TMEM42, ITPR1, SEMA6B, RSPH4A, EGR3, OR52E8, PCDHA1, DYNLT4, KRTAP9-8, TPP1, MACF1, RNF213, INPP5E, SLC10A7, CEP41, KRTAP9-9, TMEM119, SPHK2, SPTA1, FLVCR2, ABI3BP, MAP3K7,
PIK3IP1, MAB21L3, ADAMTS3, UBA7, CEP78, C1QC, EIF4G2, PKD1L2, UFL1, LIMK2, TSPAN10, CRKL, NCOA6, TRAPPC6A, HNRNPA1L3, GRAMD4, NSMCE2, LILRB1, FRMPD4, TENM1, COG6, GIPC3, TNNT3, ENTR1, SLC25A1,
POLA1, MIER1, KLHL25, OPA3, ACVR1B, FAM114A2, CENPF, LMF1, FECH, EEA1, MFAP4, ROBO2, PJA2, ZBTB35, ZP3, ARHGAP26, RIMBP2, DHCR7, ADAMTS17, KIAA1549L, SLC30A9, DUSP26, SLC2A9, RBM48, DDHD1,
PURA, ABCA3, MYH14, PIK3R5, FAM107B, USP18, CELSR1, ENDOD1, MYL12B, COX10, CHD2, LMBRD2, MALRD1, RBFOX3, COL12A1, VPS13C, LILRA6, CCNO, COL24A1, KIR2DS4, GPBAR1, LRRC23, ARL4D, MAGI2, FLT4,
COL7A1, EMP1, SON, TGFB3, ABCD3, ID4, SDK2, SPOCK2, CACNA1F, EEF1AKMT2, HK1, ABCB11, FRG1, TBC1D8, CBX5, NSUN2, CDC25B, NID2, RPS13, SP140L, SLITRK3, TJP2, IRAK1, CFAP36, MAFB,
TDRD7, PKLR, PTCH1, CYP2B6, PRDM13, PIGR, CIITA, HNRNPA1L2, SMIM1, HNRNPK, LMO4, SFI1, TAP1, SMC3, EIF4G3, OR5C1, TTLL9, MASP1, EIF2AK1, MAPKBP1, SNAI2, FAM76A, MEP1B, SYCP1, DENND6B,
CRTAM, KLHL14, ITSN2, ABCA1, ZBTB45, MTCL2, CYP26A1, CLDN11, PRPF39, CYP46A1, ATG14, DUSP8, SLU7, MEIS3P2, GALP, TRIM66, SMARCA4, RUSC2, TAOK3, COL4A4, SUCLG1, ZNF562, PIGW, PODXL, OPA1,
TGM2, EIF2B3, RECQL4, RTL1, POPDC1, ARMC12, IFNA2, PRRG3, SURF2, ATP6V0E2, ACTN3, SETX, SH3PXD2B, RANBP3L, MX2, ADCY7, GALNT12, ARL11, HFE, ZDHHC19, NSUN7, WDFY1, VWA5B2, RSBN1, TMC1,
UCKL1, FHAD1, RAB3GAP2, ZNF841, KIR2DL3, GAK, PDE11A, MANBA, PRH1, OSBPL2, DICER1, RASGRF2, PDCD11, MYRF, OSBPL5, CIT, NSD1, NPM1, USP9Y, ZC3H14, PCK1, SPOPL, ALG3, RABGAP1L, GJA1,
DOCK6, ZNF836, EIF6, GRM4, RAD21, BARD1, ZNF722, SLC36A2, ABCB4, MYOG, HDAC4, POMT1, ASGR1, SDK1, RABL6, ASB6, KDM6B, HMGCS2, SMTN, SOX9, DNAH7, ATP10D, KANK2, NF2, SLC25A45,
UNC79, SHPK, TFG, AFDN, BORA, TAS1R3, SDF4, DCLK2, MAPK8IP3, TMEM143, ZSWIM2, MAPKAPK3, NECTIN3, PCNT, ATM, PBX4, DAB2, AFG1L, FRMD4A, TULP3, MUC4, CAMKK1, IMPG1, PEX1, TGFBI,
SEPTIN6, SPATA13, LSP1, KDM8, FLNA, GDAP2, GRIA3, LCN2, ADGRF1, ITGB6, MCM9, RUNX1, SPTAN1, UNC13D, KIAA0319L, PSMD7, NAV2, ITCH, PDE10A, GSN, APBA1, FRYL, PARP3, OR10J5, PCDH15,
PKD1L3, PIGS, HTT, BRWD1, FEZ2, UVSSA, OTX2, PSME4, MPST, MED1, PTPRJ, GRK4, RHOJ, EPHB4, MYO10, TSEN54, TRIOBP, RTKN2, FNDC1, DEPDC5, RRP8, CD72, ELL, R3HDM4, IFNA16,
LIMS1, SLIT2, CLCN5, AQP9, LST1, STEAP2, MYO18A, KLHL29, TAF4B, ZNF585B, NIPAL3, NIN, SKA3, SH3TC1, PRDM16, CCND2, GIMAP6, RB1CC1, ZNF384, CLN6, MYB, GRIN2D, QPCTL, TEK, EIF1AD,
SLC15A2, ANKLE2, PEBP1, GXYLT2, SPAG17, SRP14, CHRNA1, CEMIP2, DTWD1, CORO1C, HNRNPA1, GPR37L1, DLAT, ZNF710, SLC6A9, BPIFA1, HPSE2, IFT46, GNA15, MSH6, SLC6A1, COL3A1, CASKIN2, RIOX2, HOOK1,
RPS21, KIR2DL5B, SMARCAL1, TP73, HYLS1, ULBP3, RANBP2, LDLRAP1, ADGRG6, OPN1LW, KRTAP9-4, TRPV4, NCAPD3, LILRA2, CDHR1, FGF12, CYP4F22, TRPC4, ESCO1, MTARC1, ANO1, KIR3DL3, PLS1, PLCL2, MYO5B,
CAMK2A, CSNK2A3, SEPHS2, CD99L2, PRB1, FAM20B, WASHC2C, PLXNA1, GRIA4, KRTAP5-4, SGK1, MST1R, CARNS1, ANKDD1A, DNAJC16, GRID2, RBFOX1, GUCY1A1, OTOF, ODAPH, ZKSCAN7, PER3, HIP1R, TRPM6, GFPT2,
ZBTB8B, PTPRQ, CFAP221, GRIN3B, DNAJC19, KRTAP9-2, ADGRD1, GALNT6, CADM1, OTOGL, TULP4, GLI1, CD163, HYDIN, FGF21, HIPK4, SLC20A2, FOXF2, RIPOR3, CHMP7, TFEB, SEMA7A, ALMS1, GABRB2, MAGEC2,
IFNA13, POM121C, WNK1, CEL, TMEM268, GLT8D2, CPN1, ZNF142, PHACTR4, RXFP3, CABLES2, TMED9, USP41P, SORT1, HOXD8, IFNA7, TMPRSS6, MAP2, KCTD1, PXDN, PRKCH, RAPGEF6, PSD3, HM13, ZBTB7A,
CCDC174, ACOT4, KRT83, MICAL1, UQCC1, ZBTB11, GLUD1, OPN1MW, CD2AP, PCDH19, TLE6, KIR2DL4, ELP6, LIAS, AP1S1, HPS5, DNAH5, ANKS4B, SGO1, CNTN4, PLEKHB1, POM121B, ZNF507, RGS9, SOS1,
FAM135A, ATG9B, TMX4, HMGB3, SPPL2B, SCN1A, RB1, ZC3H4, PLXNA4, CNTNAP2, SZT2, CEP104, EIF2B2, OPRM1, TNNT1, MDN1, CRYM, AKAP12, OR1E1, KATNAL2, SH3RF1, SMAD3, NKX2-5, PFKM, GSE1,
CC2D2A, RWDD1, CARS2, TTLL12, EGR1, FHOD1, TTLL8, ETFRF1, TWIST1, OPN1MW3, FAM167B, RAI1, MED18, KRT6A, USH1C, KCNQ3, PITX2, PTPN2, RAPGEF4, FRRS1L, MYL12A, CRYZ, HCCS, GABRR2, IRS1,
TAF3, MYCBP2, ADCY9, CLNK, NCKAP5, LRCH1, SCN1B, CASP9, PTPRS, EPB41L4B, DCHS2, CCDC13, DBH, ADRB1, KCNMA1, ZNF561, SHROOM2, RIN2, GTF2IRD1, MTMR10, STAU1, CPT1C, CEP164, TRIML1, MAML2,
WBP1L, MYT1, PDE5A, GPATCH1, SLITRK5, CLMN, CROCC, BCAS3, AGAP3, COG7, HPS4, ARHGEF10, PRLR, PAK3, ACMSD, AHNAK2, CASP8AP2, SPG11, MMP20, LCE1E, NOTCH1, NET1, DTNBP1, NT5DC3, LRIT1,
SLC6A15, DMD, BCAM, NALCN, ABCA4, NEB, LACTB, FAM117B, USH1G, ESCO2, UPB1, CDCA7L, ZIC2, ITIH5, IGF1R, RAB11FIP5, DPYD, IDH3B, EPS8, CTC1, MAN1A1, ABCC5, SLX9, ZBTB7C, MAPK12,
AIRE, MAP4K5, TNFRSF10C, SQSTM1, ACO2, CRYBB1, CXCR5, NCKAP1L, NYX, ZBTB20, FOXL2, DSPP, PDXDC2P, NSD2, GIGYF2, NUB1, SEC14L1, TEKT5, DACT1, CACNA1S, WARS1, PLK4, GATB, SHCBP1, MMP21,
POLR3B, DCST2, ARL13B, AKAP13, ATP11B, TRIM47, BAHCC1, ARHGAP10, USF3, ANO4, BNC2, TMEM174, PDCD10, COL1A1, PIK3CA, ERCC4, IGFLR1, OGT, PPP6R2, LMAN1L, FEZ1, RMI1, WDR97, TRPV5, CANX,
LDB3, IFNA4, GNAI3, SP110, TYW1, FLT3, SUSD4, ANKRD44, ANXA11, RSU1, TFAP4, DNAH17, IFNA10, LBR, ALKBH4, BCL11A, CUX1, SPTB, TMPRSS9, MMP28, TEX15, LEFTY2, AP4E1, UNC119, PREX1,
HAPLN2, DOK7, GRIN2A, PHF3, LILRA3, CLSTN3, KRT35, NR1H4, MYBPC3, NOC4L, RASGEF1C, CAP1, NEK9, EPG5, TBC1D9, KIR2DS5, TTF2, ZNF354A, CCDC14, CENPE, IGF2BP2, CACNA2D1, NMD3, ARID1A, TFDP3,
KIAA1217, KCNB1, MED29, EMILIN2, CYP2D6, TLL2, HR, RREB1, NFIC, SLC39A14, EPHA2, PTPRD, MRPL36, SGCD, PDLIM3, RPS12, SMAD6, OBSCN, ARHGEF2, SLC25A29, MRPS21, VDR, EPB41L1, CDK10, GRIN1,
ABCA13, KIF11, EDC4, ITPK1, PHTF2, GNG7, KRT19, PTEN, CCDC117, SLC1A5, KIF13A, TBC1D16, GABBR2, CHMP2B, FERD3L, HEYL, IL4I1, SIRAL2, SLCO5A1, TARBP1, OPHN1, ZGPAT, KIAA1755, UBR2, GPR85,
BCL11B, LRIG1, YIPF3, RIGI, POLE, PKD1L1, TAS2R4, NCAN, FIBCD1, CFAP53, STAB2, MMP13, ELP1, NYAP2, BAIAP2, CABP1, PCLO, NRSN1, CRYAB, COL4A6, ACTN2, POGLUT3, CDAN1, NUP43, IDUA,
CCDC177, PAX3, PAX1, DNAI2, LILRA4, INPP5B, F10, TRIM8, DMXL2, MPHOSPH8, SKP1, TSC2, ALDH7A1, CFAP92, CILP2, COL22A1, HNRNPA2B1, TNNI3, PRB4, SLIT1, SPATA3, PARP10, TTN, COL5A1, RDX,
GLE1, NR2F2, IFNA6, DENR, ZDHHC13, MUC21, ZZZ3, ARHGEF40, RNF212B, NGDN, PTPRU, KCNH1, CLASP1, SLC60A1, WRN, TYW1B, PDGFRB, GEMIN5, BRD8, HPRT1, CECR2, ADGB, DUS2, ACOX1, KMT5B,
MUC2, LILRA1, SOWAHC, CHD1, POLG, PEAR1, SERINC2, VSIG10L2, CAD, SH3PXD2A, DNAH12, TTBK2, RNF114, MYBBP1A, VPS13B, COLQ, GPR135, DHX40, WDR35, SLC22A5, PTPRG, LCE1B, CKAP4, POLB, SH3BP4,
ARHGEF11, IGFALS, TTC9C, DYSF, ANPEP, SCARA5, ZFP36L1, F13B, NETO1, ENSA, FABP7, GOLGA3, SOX11, SLC45A3, COPB1, DLG5, CRYBA1, KIF20B, LEKR1, TCF4, WNT5A, TBP, PPP1R12B, COL5A2, MVK,
ACAT1, SLC6A13, KANK1, NOS1AP, PTPN3, RNF31, MYH9, ZNF592, CDK11B, NAA11, BRINP1, AHNAK, MGAT1, AASS, SEC63, SERTAD4, YLPM1, SNX18, ESYT1, GRIK2, CEP89, LRRTM4, ZNF518A, KLHL3, KIR2DS1,
ITPRID2, TCERG1L, PI4KB, TDP2, CMTM8, UBTD2, VAC14, RAE1, SYTL1, CASQ2, RRAGB, NOG, DCLRE1A, PLEC, TMCC2, APOL1

Study: PMC9643473
